# proline dehydrogenase activity

Organism: Candida tropicalis MYA-3404
Source: Gene Ontology annotations
Aspect: molecular function
Evidence codes: IEA electronic annotation

Catalysis of the reaction: L-proline + a quinone = (S)-1-pyrroline-5-carboxylate + a quinol + H+.

Genes annotated directly (1):
- PUT1 (proline dehydrogenase): enables, IEA

Identifier: GO:0004657
Synonyms: proline oxidase activity
Parent terms: is a oxidoreductase activity, acting on the CH-NH group of donors, quinone or similar compound as acceptor
